Laryngeal Hypoplasia
Homo sapiens, Harmonizome dataset DisGeNET Gene-Disease Associations

Underdevelopment of the larynx (FMA:55097). (Human Phenotype Ontology, HP_0008749)

Link: https://www.disgenet.org/browser/0/1/0/C0431527
Set type: disease
Association: gene-disease associations curated from genetic association studies
Measurement: genetic association by data aggregation from genome-wide association and other genetic association studies

Genes (7):
- HYLS1 (HYLS1 centriolar and ciliogenesis associated)
- INTU (inturned planar cell polarity protein)
- KRAS (KRas proto-oncogene, GTPase)
- SF3B4 (splicing factor 3b subunit 4)
- FOXP4 (forkhead box P4)
- CHD7 (chromodomain helicase DNA binding protein 7)
- PRRX1 (paired related homeobox 1)
